# optic nerve glioma

Organism: Homo sapiens
Source: Harmonizome dataset DISEASES Text-mining Gene-Disease Association Evidence Scores
Set type: disease
Association: gene-disease associations from automated text-mining of biomedical literature
Measurement: association by text-mining

Genes (9):
- NF1 (neurofibromin 1)
- SMTNL1 (smoothelin like 1)
- SYP (synaptophysin)
- NES (nestin)
- MIB1 (MIB E3 ubiquitin protein ligase 1)
- H2AX (H2A.X variant histone)
- FABP7 (fatty acid binding protein 7)
- MAP2 (microtubule associated protein 2)
- ENO2 (enolase 2)
